Set: peptidyl
Organism: Homo sapiens
Source: Harmonizome dataset GeneRIF Biological Term Annotations
Set type: biological term
Association: gene-biological term associations from literature-supported statements describing functions of genes
Measurement: association by literature curation

Genes (15):
- AIP (AHR interacting HSP90 co-chaperone)
- BCL2 (BCL2 apoptosis regulator)
- CANX (calnexin)
- EGLN1 (egl-9 family hypoxia inducible factor 1)
- FKBP1A (FKBP prolyl isomerase 1A)
- FKBP8 (FKBP prolyl isomerase 8)
- ITK (IL2 inducible T cell kinase)
- MLNR (motilin receptor)
- NTAN1 (N-terminal asparagine amidase)
- PADI2 (peptidyl arginine deiminase 2)
- PADI4 (peptidyl arginine deiminase 4)
- PIN1 (peptidylprolyl cis/trans isomerase, NIMA-interacting 1)
- PPIA (peptidylprolyl isomerase A)
- PPIB (peptidylprolyl isomerase B)
- YBX3 (Y-box binding protein 3)
